# Neutrophil, Endometrium, Endometrial Cancer

Organism: Homo sapiens
Source: CellMarker 2.0
Tissue: Endometrium
Condition: Endometrial Cancer

Marker genes (2):
- CD66: experiment (PMID 34233737)
- FCGR3A (Fc gamma receptor IIIa): reported as CD16; experiment (PMID 34233737)

Cell Ontology: CL:0000775
Papers: Single-cell transcriptomic analysis of endometriosis provides insights into fibroblast fates and immune cell heterogeneity. Cell & bioscience 2021 (PMID 34233737)
